PEHO syndrome
Homo sapiens, Alliance of Genome Resources disease annotations

A brain disease that is characterized by extreme cerebellar atrophy due to almost total granule neuron loss.

Identifier: DOID:0080539
Synonyms: infantile cerebellooptic atrophy; PEHO; progressive encephalopathy with edema, hypsarrhythmia, and optic atrophy
Parent terms: is a West syndrome; is a neurodegenerative disease; is a brain edema; is a optic atrophy
Evidence codes: IAGP association of genotype and phenotype; IEP expression pattern

Associated genes (2):
- IGF1 (insulin like growth factor 1): marker, IEP PMID:11701291
- ZNHIT3 (zinc finger HIT-type containing 3): implicated, IAGP
